Organism: Homo sapiens
Source: Harmonizome dataset DisGeNET Gene-Phenotype Associations
Set type: phenotype
Association: gene-phenotype associations curated from genetic association studies
Measurement: genetic association by data aggregation from genome-wide association and other genetic association studies

Genes (119):
PSMD13, FAM3C, SMOC1, IBSP, JAZF1, ESR1, CSTPP1, MPP7, TSHZ3, TGFBR3, DNM3, DYNC1I1, SPATS2, SMG6, GALNT3, ZKSCAN5, WLS, RERE, ANKS1A, ATP5MC2, HROB, NME8, AMBRA1, IQCH, ADCY9,
PKDCC, ZMAT4, GPATCH1, HIC1, TNFRSF11B, SUPT3H, RUNX1, FGFRL1, DCDC1, ASB8, CPT1A, SOX6, ADAMTS18, TCF7L1, TUBA1C, AXIN1, RSPO3, MYO15A, TNFRSF11A, IDUA, MARK3, ADAMTSL1, LRMDA, LDLRAD3, WNT16,
JAG1, CKAP5, DGKZ, DDB2, SRP19, DDX23, WNT5B, EPDR1, HDAC5, FMN2, AAGAB, TMEM135, SEM1, SMARCD3, RPS6KA5, DRC3, CELF1, RSPH14, CEP112, SFRP4, MED13L, DGKD, TNFRSF19, CLDN14, FBN2,
GCKR, SLC30A10, UBTF, CTNNBL1, TSPAN12, CPED1, C11orf58, SPTBN1, MAPT, FUBP3, GID4, LRP4, LRP5, RAB11FIP5, LEKR1, TTC21B, PPP6R3, CCDC170, SLC27A6, LINC02210-CRHR1, CEP120, SGIP1, EYA4, SMAD9, HOXC6,
RUNX2, LSM12, POLDIP2, REEP5, SLC8A1, MEF2C, ATPAF2, COLEC10, AQP1, TOM1L2, PLCL1, ARHGAP25, MPP3, CYP19A1, CTPS1, SP7, WNT4, WIPI2, HOXC4

Gene list: Bone Density
The amount of mineral per square centimeter of BONE. This is the definition used in clinical practice. Actual bone density would be expressed in grams per milliliter. It is most frequently measured by X-RAY ABSORPTIOMETRY or TOMOGRAPHY, X RAY COMPUTED. Bone density is an important predictor for OSTEOPOROSIS. (Experimental Factor Ontology, EFO_0003923)
Link: https://www.disgenet.org/browser/0/1/0/C0005938
